Compound: Paroxetine hydrochloride
Species: Homo sapiens
Database: DSigDB
Evidence: approved drug, ChEMBL activity

Targets (9):
- TP53 (tumor protein p53): Potency 12589.3 nM
- MPHOSPH8 (M-phase phosphoprotein 8): Potency 35481.3 nM
- ATXN2 (ataxin 2): Potency 39810.7 nM
- THPO (thrombopoietin): Potency 12589.3 nM
- CYP3A4 (cytochrome P450 family 3 subfamily A member 4): Potency 15848.9 nM
- GLP1R (glucagon like peptide 1 receptor): Potency 8912.5 nM
- IDH1 (isocitrate dehydrogenase (NADP(+)) 1): Potency 16360.1 nM
- EHMT2 (euchromatic histone lysine methyltransferase 2): Potency 35481.3 nM
- KCNH2 (potassium voltage-gated channel subfamily H member 2): Potency 8912.5 nM
